# PMC10243386-IANN A 2218104 SM2769.doc-0-MEF2B MEF2B

Organism: Homo sapiens
Source: Enrichr library Rummagene transcription factors
Set type: gene sets mined from supplementary tables of open-access papers
Resource: https://rummagene.com/

Genes (38):
MEN1, MET, MGA, MITF, MLH1, MLH3, MPL, MRE11, MSH2, MSH3, MSH6, MST1, MST1L, MST1R, MTOR, MUTYH, MYCL, MYCLP1, MYCN, MYD88, MYOD1, NBN, NCOA3, NCOR1, NEB,
NEGR1, NF1, NF2, NFE2L2, NKX2-1, NKX3-1, NOTCH1, NOTCH2, NOTCH3, NOTCH4, NPM1, NR4A3, NRAS

Study: PMC10243386
